# monocarboxylic acid transport

Organism: Xenopus laevis
Source: Gene Ontology annotations
Aspect: biological process
Evidence codes: IEA electronic annotation

The directed movement of monocarboxylic acids into, out of or within a cell, or between cells, by means of some agent such as a transporter or pore.

Genes annotated directly: acts upstream of or within, IEA (6):
- slc16a1.L (solute carrier family 16 member 1 L homeolog)
- slc16a1.S (solute carrier family 16 member 1 S homeolog)
- slc16a3.L (solute carrier family 16 member 3 L homeolog)
- slc16a3.S (solute carrier family 16 member 3 S homeolog)
- slc16a7.L (solute carrier family 16 member 7 L homeolog)
- slc16a7.S (solute carrier family 16 member 7 S homeolog)

Further genes annotated to more specific terms (17):
- abcb11.2.S (ATP binding cassette subfamily B member 11, gene 2 S homeolog)
- abcd3.S (ATP binding cassette subfamily D member 3 S homeolog)
- cpt2.L (carnitine palmitoyltransferase 2 L homeolog)
- cpt2.S (carnitine palmitoyltransferase 2 S homeolog)
- fabp1.L (fatty acid binding protein 1 L homeolog)
- fabp1.S (fatty acid binding protein 1 S homeolog)
- mpc1.S (mitochondrial pyruvate carrier 1 S homeolog)
- mpc2.S (mitochondrial pyruvate carrier 2 S homeolog)
- pla2g12a.S (phospholipase A2 group XIIA S homeolog)
- pla2g12b.L (phospholipase A2 group XIIB L homeolog)
- pla2g12b.S (phospholipase A2 group XIIB S homeolog)
- pla2g1b.L (phospholipase A2 group IB L homeolog)
- pla2g1bl.L (phospholipase A2 group IB like L homeolog)
- pla2g2e.S (phospholipase A2 group IIE S homeolog)
- slc16a12.S (solute carrier family 16 member 12 S homeolog)
- slc5a6.L (solute carrier family 5 (sodium/multivitamin and iodide cotransporter), member 6 L homeolog)
- slc5a8.L (solute carrier family 5 member 8, gene 1 L homeolog)

Identifier: GO:0015718
Parent terms: is a carboxylic acid transport
Child terms with annotated genes: acetate transport (1); pyruvate transport (3); bile acid and bile salt transport (1); lactate transport (1); creatine transmembrane transport (1); pantothenate transmembrane transport (1); fatty acid transport (12); nicotinate transport (1)
